Immunoglobulin Fc receptor (FCR)
Therapeutic Target Database, successful target

Class: Immunoglobulin

Drugs by highest clinical status
Approved: Rozanolixizumab (antagonist)
Phase 3: Nipocalimab
Investigative: DX-2500
